Organism: Mus musculus
Source: miEAA, miRWalk GO mature

microRNAs (6):
mmu-miR-124-3p mmu-miR-136-5p mmu-miR-149-5p mmu-miR-15a-5p mmu-miR-26a-5p mmu-miR-340-5p

microRNA set: GO0002102 podosome
